GO term: ceramide glucosyltransferase activity
Species: Drosophila melanogaster
Database: Gene Ontology annotations
Description: Catalysis of the reaction: an N-acylsphing-4-enine + UDP-alpha-D-glucose = a beta-D-glucosyl-(1<->1')-N-acylsphing-4-enine + H+ + UDP.
Identifier: GO:0008120
Parent terms: is a UDP-glucosyltransferase activity
Aspect: molecular function
Evidence codes: IBA biological aspect of ancestor; IDA direct assay; IEA electronic annotation

Genes annotated directly (1):
- GlcT (Glucosylceramide synthase): enables, IDA PMID:15210713; IEA; IBA
